C-4 II
Homo sapiens, Enrichr library DepMap CRISPR GeneDependency CellLines 2023

Set type: genes whose CRISPR knockout reduces the fitness of a cancer cell line
Resource: https://depmap.org/

Genes (353):
AARS2, ABHD15, ABHD17A, AK2, ALG5, AMY2A, ANXA8L1, AQP7, ARID2, ARNT, ARPC2, ATF7, ATP5ME, ATP5MG, ATP5PF, ATP5PO, AURKAIP1, BAP1, BARD1, BCS1L, BET1, C19orf25, C1QBP, C9orf78, CANT1,
CD2BP2, CDC25B, CDK5RAP3, CEPT1, CERS2, CFDP1, CHRNG, CHTOP, CLDN6, CLPB, CNOT9, COA3, COA5, COA6, COA7, COIL, COPRS, COQ2, COQ3, COQ5, COQ7, COX10, COX11, COX15, COX4I1,
COX5B, COX6B1, COX6C, COXFA4, CRAMP1, CTNNA1, CUL2, CYC1, CYP2A13, DDX28, DEFB129, DHX35, DIAPH3, DICER1, DOLPP1, DPM1, DPM2, DPM3, DYRK1A, E2F1, E2F3, EAF1, EGFR, ELOF1, ENDOG,
ENSA, EPOP, ERAL1, ERBB2, FAF2, FAM25A, FAM50A, FANCI, FARS2, FERMT2, FLCN, FLII, FOS, FOSL1, FOSL2, FOXO3B, FOXRED1, GATC, GOLGA6B, GOLT1B, GPAT2, GPATCH1, GRSF1, GSDMB, GTF3C6,
GTSE1, H2AC7, H3C4, HAX1, HDAC1, HIGD2A, HK2, HOXC13, HSD17B10, HTRA2, IMMT, INS, INTS10, IRF2BP2, JAK1, JUNB, KCNJ9, KCTD10, KIF14, KLF5, KRABD5, KRT33A, KRTAP10-9, KRTAP4-3, KRTAP4-8,
KRTAP5-1, LAGE3, LAMTOR4, LARS2, LEMD2, LENG1, LGALS7B, LLPH, LRRC37A3, LSM12, LST1, MARCHF5, MBTPS2, MED10, MED19, MED24, MED25, METTL17, MFSD1, MICOS10, MICOS13, MIOS, MIPEP, MMACHC, MPV17L2,
MRM3, MRPL12, MRPL14, MRPL15, MRPL16, MRPL17, MRPL18, MRPL19, MRPL2, MRPL23, MRPL24, MRPL28, MRPL3, MRPL40, MRPL44, MRPL46, MRPL47, MRPL48, MRPL50, MRPL51, MRPL54, MRPL58, MRPL9, MRPS15, MRPS18B,
MRPS2, MRPS25, MRPS26, MRPS27, MRPS28, MRPS31, MRPS35, MRPS6, MRPS7, MRTFA, MTFMT, MTIF2, MTR, MTRF1L, NASP, NCKAP1, NDUFA1, NDUFA10, NDUFA2, NDUFA5, NDUFA6, NDUFA8, NDUFA9, NDUFAF3, NDUFAF4,
NDUFAF7, NDUFB11, NDUFB2, NDUFB4, NDUFB5, NDUFB6, NDUFB8, NDUFC1, NDUFS1, NDUFS2, NDUFS3, NDUFS7, NDUFV1, NDUFV2, NFIA, NGRN, NKAPD1, NPEPPS, NR2C2AP, NSMCE1, NSUN4, OR10A4, OR2C3, OR4C46, OR4K1,
OR4N2, OR6C6, OR7G2, ORC3, OST4, PARL, PARS2, PCGF2, PCM1, PCYT2, PDCD5, PDCD6IP, PDCL, PDE12, PDSS1, PDSS2, PET117, PIGC, PIGS, PIGU, PIK3R4, PITRM1, PKN2, PLCB3, PNISR,
POC1A, POLR3D, POM121, PRAMEF18, PRDM10, PRORP, PRPF39, PSMG1, PTDSS1, PTMS, PTTG1, QRSL1, RAB6A, RANBP1, RARS2, RCC1L, RDM1, RELA, REV1, REV3L, RFC1, RFWD3, RHBDF1, RILP, RMND1,
RNF123, RNF168, RNF207, RNF40, RPRD2, RPUSD3, RPUSD4, RRAGC, RRP36, RSPH9, RTN4IP1, SAP130, SCO1, SERHL2, SETD1B, SIGLEC11, SKIC2, SKIC3, SLC25A28, SLC25A41, SLC25A5, SLC31A1, SLC6A8, SLX4, SMARCD1,
SMPD4, SNRNP48, SOS1, SOWAHC, SRRM2, SSBP1, SSR2, SSX3, STX4, SUZ12, TACC3, TADA3, TAF13, TAF1D, TAFAZZIN, TDP2, TFAP4, TGIF1, THRAP3, TIMM8A, TIMMDC1, TMEM242, TP53BP1, TRAF2, TRIM61,
TRIM9, TRIT1, TRMT10C, TTC7A, UBE3A, UBR5, UQCR10, UQCRB, UQCRQ, USE1, USP34, VPS36, WARS2, WNK4, WNT9B, XRCC1, XRCC2, XYLT2, YAP1, YEATS2, YME1L1, ZBTB7B, ZDHHC11, ZER1, ZFP36L2,
ZNF506, ZNF730, ZZZ3
